Organism: Homo sapiens
Source: ChEA3, GTEx co-expression library
Content: the 300 genes whose expression follows the factor's most closely across GTEx samples

Co-expressed genes (300):
AIM2 IFNAR2 CD1D PTPN6 RESF1 PSMB8-AS1 BTK CYBC1 CD53 SASH3 CARD8-AS1 ARPC1B PIK3CD TLR6 SP110 MSL3 NMI CORO1A DCP2 CXorf38 TRIM27 IRAK4 PIK3AP1 SP140L TYK2
GIMAP2 HCLS1 EDEM2 GPR65 IKZF1 IRF2 IL10RB MANBA LYN LAT2 IGFLR1 KLHL6 LINC00528 SP100 CASP8 ARHGAP30 TRAF3IP3 JAK3 SWSAP1 PARVG TRIM21 ARHGDIB TRIM22 CTBS GMFG
TASL PLCG2 UNC13D ZSCAN16 SOWAHD PTPN22 LINC01410 ALOX5 CYBA LY86 ZNF230 SYK DOCK2 CD37 ST8SIA4 VIM-AS1 VAV1 DOK3 ARHGAP25 SNX20 FERMT3 RNASET2 HLA-DOB ADPGK RGS19
GAPT LAPTM5 MYD88 ACAP1 LINC00954 RCSD1 GMIP UNC93B1 CERKL MFNG CD180 DDX60L ZNF780A TLR9 USP15 CNR2 TLR1 TIPE2 LINC02422 CARD8 LY96 ICAM3 KIN INPP5D APBB1IP
LIMD2 TMEM106A PTPRC GPR132 C16orf54 LINC01215 RAB43 CASP4 BATF ALPK1 UBR5-DT EVI2B GRAP NCKAP1L SCIMP PIK3CG CR1 STK17A ISG20 HAUS4 NCF1C THEMIS2 DOK1 CD52 RINL
USF1 PTPN2 NAPSB GVINP1 ARHGAP9 STK17B ARL11 TRIM25 PIK3R5 SP140 TBC1D10C RPS6KA1 PIGBOS1 NLRC3 C1RL-AS1 TBXAS1 HCG27 CDC42BPB FCMR GPSM3 TMEM156 GRB2 NCF1B RAC2 PSMB8
NADK ARHGAP15 IRF8 LINC00426 NCF4 PSMB9 CDC42SE1 STK4 CSF2RB BIN2 CD27 SCLT1 ARHGAP45 RNASE6 ST20 PIGB S1PR4 INTS4 COTL1 SIGLEC10 FES ZNF701 NSUN3 TTC13 SMAP2
IRAG2 ZNF267 SLAMF6 P2RY13 MXD3 NCF1 NRBF2 MOB3A SMCHD1 MITD1 CYTH4 ANP32A ARHGAP4 PTAFR CCR2 MX2 ZNF101 TPK1 ADGRE2 NLRC5 MIR3667HG APAF1 TLR10 TCIRG1 CNPY3
IL27RA P2RY8 SIRPB2 IL16 TIRAP IRAK3 TYW5 SIGLEC9 RAB27A ASB16-AS1 SNAP23 ZC3H12D CRLF3 KCNE3 FKBP15 RHOH CCDC32 FGR WAS LCP1 CKLF CLEC4A MARCHF1 RNF149 IGSF6
IL17RA TREML2 SAMSN1 CWF19L1 HCK RASGRP4 SIPA1 CEPT1 PARP15 RILPL2 TLR8 PIK3CD-AS1 FGD3 NFAM1 PSTPIP2 RBM22 MILR1 CYB5R4 FBXO38 CNN2 NLRC4 CSK DPEP2 ARPC5 SIT1
ZNF799 SLC9A8 PATL2 CD79B ITGB2-AS1 SHKBP1 AKNA RNASEL FCGR2A GK APOBEC3D CMTM7 DRAM2 TMC8 IL18R1 APOBEC3F CD84 AQP9 TRIM38 CD33 GRAMD1A NKAP SLA HLA-F ADAM8
MYO1F ARID3A LSM6 C5AR2 PLXNC1 CASP1 IFNGR1 RNF166 IL18RAP TMEM260 PSMB10 MAP4K1 SLC12A9 GRK6 DENND1C NCF2 LITAF PARP9 CIDEB KCNE1 CARD16 PARP8 RASAL3 PGS1 LILRA2

Transcription factor: MBD4 (methyl-CpG binding domain 4, DNA glycosylase)
